Organism: Caenorhabditis elegans
Source: WormEnrichr library GO Biological Process AutoRIF Predicted zscore
Set type: genes predicted for the term from their co-expression with genes already linked to it

Genes (200):
ceh-24, C29H12.6, flp-1, tyra-3, nrsn-1, egl-19, hlh-30, unc-1, C26D10.6, lad-2, unc-18, hda-4, arrd-6, unc-7, unc-41, lgc-56, amt-3, cfi-1, clh-2, T28D6.5, F32B5.7, Y53F4B.12, jip-1, klp-4, pde-1,
olrn-1, tag-180, glc-3, ubc-17, jnk-1, nlp-14, bam-2, dop-5, npr-2, unc-10, npr-3, gbb-1, sad-1, T04C9.1, dmsr-8, plc-1, nhr-88, pde-3, dgk-5, abts-3, fmil-1, ida-1, unc-13, pghm-1, F21D12.3,
pde-4, nep-11, ptl-1, kvs-3, dgk-1, ndrr-2, glb-25, unc-53, jph-1, lgc-39, F54G2.1, aex-3, acy-2, plx-2, sul-2, mpz-1, egl-8, nca-2, clip-1, gbb-2, tax-6, egl-2, lge-1, unc-64, H10E21.5,
ptp-3, shl-1, twk-2, daf-37, mgl-3, rpy-1, cdka-1, H11E01.3, W05H12.1, tbc-16, unc-77, dop-2, nep-21, ccb-1, ilcr-1, zag-1, syd-1, kcc-2, unc-16, ptp-1, npr-7, VM106R.1, rbf-1, kin-1, madd-4,
daf-5, F19C6.3, trp-2, mfsd-6, unc-25, DH11.5, xbx-5, K05F1.6, ZK265.7, glb-24, mig-39, tom-1, trk-1, unc-73, kcnl-1, gar-2, cest-19, kcnl-3, nssp-70, camt-1, unc-79, mgl-2, dyn-1, exp-2, rimb-1,
unc-104, Y54G2A.26, mec-1, tbc-8, unc-80, ckr-2, exc-7, unc-49, H01G02.3, pdfr-1, unc-36, qui-1, twk-17, lev-10, frm-3, cpna-5, nrx-1, rhgf-1, lin-59, seb-3, arcp-1, pitp-1, B0198.3, cha-1, slo-1,
ZC581.9, T12A7.2, unc-2, gpcp-1, marc-5, tpa-1, rab-3, grk-2, kin-2, hif-1, dop-1, inx-1, prhg-1, unc-58, rga-6, syg-1, srsy-2, egl-21, F28E10.1, unc-103, lin-14, nep-26, egl-10, sol-1, pll-1,
ncx-4, gfrl-1, cab-1, Y73F8A.5, bug-1, jac-1, nhr-1, unc-9, T28D6.4, dgk-3, unc-14, gpa-7, snt-4, tmc-1, F54C9.7, C03H5.6, Y64G10A.7, frpr-9, zfh-2, cah-6, frm-8, F10E7.9, lec-3, rgs-6, sipa-1

Gene set: regulation of AMPA receptor activity (GO:2000311)
